Organism: Saccharomyces cerevisiae S288C
Source: Alliance of Genome Resources disease annotations
Evidence codes: IEA electronic annotation; IMP mutant phenotype; ISS sequence or structural similarity

Associated genes (26):
- CTT1 (catalase T): implicated via orthology, IEA based on CAT (Hsa)
- IMD4 (IMP dehydrogenase IMD4): implicated via orthology, IEA based on IMPDH1 (Hsa)
- HXK1 (hexokinase 1): implicated via orthology, IEA based on HK1 (Hsa)
- SOD1 (superoxide dismutase SOD1): implicated via orthology, IEA based on SOD1 (Hsa)
- ARH1 (NADPH-adrenodoxin reductase): implicated, ISS based on FDXR (Hsa) PMID:28965846
- PDR16 (phosphatidylinositol transporter): implicated via orthology, IEA based on RLBP1 (Hsa)
- NGK1 (hexokinase): implicated via orthology, IEA based on HK1 (Hsa)
- CCA1 (tRNA adenylyltransferase): implicated via orthology, IEA based on TRNT1 (Hsa)
- PDR17 (phosphatidylinositol transporter): implicated via orthology, IEA based on RLBP1 (Hsa)
- EMI2 (putative glucokinase): implicated via orthology, IEA based on HK1 (Hsa)
- PRS4 (ribose phosphate diphosphokinase subunit PRS4): implicated via orthology, IEA based on PRPS1 (Hsa)
- PRP16 (DEAH-box RNA helicase PRP16): implicated, ISS based on DHX38 (Hsa) PMID:24737827
- CWC27 (putative peptidylprolyl isomerase CWC27): implicated via orthology, IEA based on CWC27 (Hsa), Cwc27 (Mmu)
- PRS3 (ribose phosphate diphosphokinase subunit PRS3): implicated via orthology, IEA based on PRPS1 (Hsa)
- CIN2 (GTPase-activating protein CIN2): implicated, ISS based on RP2 (Hsa) PMID:18376416
- IMD2 (IMP dehydrogenase IMD2): implicated via orthology, IEA based on IMPDH1 (Hsa)
- PRP31 (U4/U6-U5 snRNP complex subunit PRP31): implicated, IMP PMID:26275778; ISS based on PRPF31 (Hsa) PMID:26275778 | implicated via orthology, IEA based on Prp31 (Dme)
- GLK1 (glucokinase): implicated via orthology, IEA based on HK1 (Hsa)
- PRP8 (U4/U6-U5 snRNP complex subunit PRP8): implicated via orthology, IEA based on PRPF8 (Hsa), prp-8 (Cel)
- PRP3 (U4/U6-U5 snRNP complex subunit PRP3): implicated via orthology, IEA based on PRPF3 (Hsa)
- PRS2 (ribose phosphate diphosphokinase subunit PRS2): implicated via orthology, IEA based on PRPS1 (Hsa)
- TEP1 (putative phosphatidylinositol-3,4,5-trisphosphate 3-phosphatase): marker via orthology, IEA based on Pten (Rno)
- CTA1 (catalase A): implicated via orthology, IEA based on CAT (Hsa)
- HXK2 (hexokinase 2): implicated via orthology, IEA based on HK1 (Hsa)
- IMD3 (IMP dehydrogenase IMD3): implicated via orthology, IEA based on IMPDH1 (Hsa)
- BRR2 (ATP-dependent RNA helicase BRR2): implicated via orthology, IEA based on SNRNP200 (Hsa) | implicated, IMP PMID:19878916; ISS based on SNRNP200 (Hsa) PMID:19878916

Further genes annotated to more specific terms (33):
- YHC3 (amino acid transporter YHC3)
- BAP3 (amino acid transporter BAP3)
- HTS1 (histidine--tRNA ligase)
- AGP1 (amino acid transporter AGP1)
- NTE1 (lysophospholipase)
- PRP4 (U4/U6-U5 snRNP complex subunit PRP4)
- AGP2 (Agp2p)
- SRT1 (ditrans,polycis-polyprenyl diphosphate synthase)
- YOP1 (Yop1p)
- IME2 (protein kinase IME2)
- RER2 (ditrans,polycis-polyprenyl diphosphate synthase)
- GPI16 (GPI-anchor transamidase subunit GPI16)
- NHP10 (Nhp10p)
- CAN1 (arginine permease CAN1)
- KIN3 (serine/threonine protein kinase KIN3)
- MAM3 (Mam3p)
- AGP3 (amino acid permease AGP3)
- IDH1 (isocitrate dehydrogenase (NAD(+)) IDH1)
- DIP5 (dicarboxylic amino acid permease)
- PUT4 (proline permease PUT4)
- YHP1 (Yhp1p)
- ALP1 (arginine permease ALP1)
- GAP1 (amino acid permease GAP1)
- BOR1 (Bor1p)
- GNP1 (glutamine permease GNP1)
- PCT1 (choline-phosphate cytidylyltransferase)
- ATP6 (F1F0 ATP synthase subunit a)
- BAP2 (branched-chain amino acid permease BAP2)
- MMP1 (S-methylmethionine permease MMP1)
- IDH2 (isocitrate dehydrogenase (NAD(+)) IDH2)
- RRP4 (exosome non-catalytic core subunit RRP4)
- SAM3 (bifunctional polyamine/amino acid permease SAM3)
- PRP6 (U4/U6-U5 snRNP complex subunit PRP6)

Disease: retinitis pigmentosa
A retinal degeneration characterized by the gradual deterioration of the photoreceptors or the retinal pigment epithelium of the retina leading to progressive sight loss.
Identifier: DOID:10584
Synonyms: pericentral pigmentary retinopathy; pigmentary retinopathies; pigmentary retinopathy; RP; tapetoretinal degeneration; tapetoretinal degenerations
Parent terms: is a retinal degeneration; is a fundus dystrophy; is a Hereditary Eye Diseases
Child terms with annotated genes: Usher syndrome (2); retinitis pigmentosa 92 (4); retinitis pigmentosa 79 (5); retinitis pigmentosa 95 (1); retinitis pigmentosa 99 (1); retinitis pigmentosa 101 (1); multiple congenital anomalies-hypotonia-seizures syndrome 3 (1); retinitis pigmentosa 77 (1); short stature, hearing loss, retinitis pigmentosa, and distinctive facies (1); retinitis pigmentosa 59 (2); retinitis pigmentosa 18 (1); retinitis pigmentosa 67 (1); retinitis pigmentosa 33 (1); retinitis pigmentosa 68 (13); retinitis pigmentosa 62 (1); retinitis pigmentosa 10 (3); retinitis pigmentosa 70 (1); retinitis pigmentosa 13 (1); retinitis pigmentosa 11 (1); retinitis pigmentosa 46 (1); retinitis pigmentosa 60 (1); Newfoundland cone-rod dystrophy (2); cone-rod dystrophy 11 (1); Oliver-McFarlane syndrome (1); NARP syndrome (1); Jalili syndrome (1); retinitis pigmentosa 84 (1); retinitis pigmentosa 90 (1); spondylometaphyseal dysplasia with cone-rod dystrophy (1); Kearns-Sayre syndrome (1)
